# U 92032

Organism: Homo sapiens
Source: Probes & Drugs

Targets (4):
- DRD2 (dopamine receptor D2): biochemical pActivity 5.77
- SCN1A (sodium voltage-gated channel alpha subunit 1): biochemical pActivity 6.44
- SCN2A (sodium voltage-gated channel alpha subunit 2): biochemical pActivity 6.44
- SCN3A (sodium voltage-gated channel alpha subunit 3): biochemical pActivity 6.44
